# role of ß-arrestins in the activation and targeting of map kinases

Organism: Homo sapiens
Source: Harmonizome dataset Biocarta Pathways
Set type: pathway
Association: protein-pathway associations from curated pathways
Measurement: association by literature curation

Genes (30):
PTGER1, RAF1, CCR3, EDN1, CXCR4, CHRM1, CXCL12, CCL4, HTR2C, F2, MAP2K2, MAPK3, GNGT1, MAP2K1, P2RY2, MAPK1, ADRB2, CCL11, EDNRA, ARRB1, ADRA1B, AGT, EDNRB, AGTR2, CCR5,
DNM1, GRK2, GNB1, GNAS, FPR1
